Organism: Homo sapiens
Source: Probes & Drugs

Targets (18):
- THPO (thrombopoietin): biochemical pActivity 8.0
- NFKB1 (nuclear factor kappa B subunit 1): biochemical pActivity 7.25
- ABCB11 (ATP binding cassette subfamily B member 11): cellular pActivity 4.34
- AR (androgen receptor): biochemical pActivity 6.16
- ABCC4 (ATP binding cassette subfamily C member 4 (PEL blood group)): cellular pActivity 4.43
- RORC (RAR related orphan receptor C): biochemical pActivity 4.9
- NR3C1 (nuclear receptor subfamily 3 group C member 1): agonist; biochemical pActivity 7.66; cellular pActivity 8.46; drug target
- MMP9 (matrix metallopeptidase 9): cellular pActivity 5.7
- CYP3A4 (cytochrome P450 family 3 subfamily A member 4): biochemical pActivity 5.1
- ANXA1 (annexin A1): substrate
- IL5RA (interleukin 5 receptor subunit alpha): cellular pActivity 4.58
- TSC22D3 (TSC22 domain family member 3): biochemical pActivity 9.05
- PGR (progesterone receptor): agonist; biochemical pActivity 7.35
- ABCC3 (ATP binding cassette subfamily C member 3): cellular pActivity 4.26
- CHRM1 (cholinergic receptor muscarinic 1): cellular pActivity 4.59
- IL5 (interleukin 5): biochemical pActivity 4.57; cellular pActivity 4.58
- HSD17B10 (hydroxysteroid 17-beta dehydrogenase 10): biochemical pActivity 4.5
- NR3C2 (nuclear receptor subfamily 3 group C member 2): agonist; biochemical pActivity 7.85; cellular pActivity 8.09

Compound: budesonide
